OLEIC ACID
Homo sapiens, Probes & Drugs

Targets (32):
- FFAR4 (free fatty acid receptor 4): agonist; biochemical pActivity 4.7
- FLT3 (fms related receptor tyrosine kinase 3): biochemical pActivity 6.29
- SIRT6 (sirtuin 6): biochemical pActivity 4.05
- PGR (progesterone receptor): biochemical pActivity 4.92
- PLD2 (phospholipase D2): activator
- KCNH2 (potassium voltage-gated channel subfamily H member 2): biochemical pActivity 4.98
- PPARD (peroxisome proliferator activated receptor delta): biochemical pActivity 5.28
- TOP1 (DNA topoisomerase I): biochemical pActivity 4.51
- FAAH (fatty acid amide hydrolase): biochemical pActivity 5.22
- BLM (BLM RecQ like helicase): biochemical pActivity 4.45
- HSD17B10 (hydroxysteroid 17-beta dehydrogenase 10): biochemical pActivity 4.75
- KMT2A (lysine methyltransferase 2A): biochemical pActivity 4.8
- PPARA (peroxisome proliferator activated receptor alpha): biochemical pActivity 6.22; cellular pActivity 4.44
- PTPN1 (protein tyrosine phosphatase non-receptor type 1): biochemical pActivity 5.21
- SLC18A2 (solute carrier family 18 member A2): biochemical pActivity 5.33
- OLR1 (oxidized low density lipoprotein receptor 1): biochemical pActivity 4.66
- CYP19A1 (cytochrome P450 family 19 subfamily A member 1): biochemical pActivity 4.49
- TBXA2R (thromboxane A2 receptor): cellular pActivity 4.6
- SLC6A2 (solute carrier family 6 member 2): biochemical pActivity 4.57
- CHRM1 (cholinergic receptor muscarinic 1): cellular pActivity 4.88
- FABP4 (fatty acid binding protein 4): biochemical pActivity 6.73; cellular pActivity 5.2
- NR4A2 (nuclear receptor subfamily 4 group A member 2): biochemical pActivity 4.3
- PTGS1 (prostaglandin-endoperoxide synthase 1): biochemical pActivity 5.31
- TERT (telomerase reverse transcriptase): cellular pActivity 5.07
- MAPT (microtubule associated protein tau): biochemical pActivity 4.55
- ADORA3 (adenosine A3 receptor): biochemical pActivity 4.92
- FABP1 (fatty acid binding protein 1): biochemical pActivity 6.38
- F3 (coagulation factor III, tissue factor): biochemical pActivity 4.1
- F7 (coagulation factor VII): biochemical pActivity 4.1
- PPARG (peroxisome proliferator activated receptor gamma): biochemical pActivity 5.39
- FFAR1 (free fatty acid receptor 1): agonist; biochemical pActivity 5.7
- FABP5 (fatty acid binding protein 5): biochemical pActivity 6.61
